Organism: Homo sapiens
Source: Gene Ontology annotations
Aspect: biological process
Evidence codes: IBA biological aspect of ancestor; IDA direct assay; IEA electronic annotation; IMP mutant phenotype; ISS sequence or structural similarity; TAS traceable author statement

Genes annotated directly (12):
- PGAM2 (phosphoglycerate mutase 2): involved in, TAS; IBA; IEA
- PGAM1 (phosphoglycerate mutase 1): involved in, IDA PMID:12189148; TAS; IBA
- PFKL (phosphofructokinase, liver type): involved in, TAS; IBA
- FOXK1 (forkhead box K1): acts upstream of, IDA PMID:30700909
- FOXK2 (forkhead box K2): acts upstream of, ISS
- GAPDH (glyceraldehyde-3-phosphate dehydrogenase): involved in, IDA PMID:3170585; TAS
- HK2 (hexokinase 2): involved in, IDA PMID:29298880; TAS
- ALDOA (aldolase, fructose-bisphosphate A): involved in, IDA PMID:14766013; TAS; IEA
- PGAM4 (phosphoglycerate mutase family member 4): involved in, IBA
- PFKP (phosphofructokinase, platelet): involved in, TAS; IBA
- PFKM (phosphofructokinase, muscle): involved in, TAS; IBA; IEA
- ENO1 (enolase 1): involved in, IDA PMID:29775581; IMP PMID:3529090; TAS; IEA

Genes annotated directly: involved in, TAS (4):
GAPDHS, GCK, HK3, ALDOC

Genes annotated directly: involved in, TAS; IEA (9):
ALDOB, ENO2, ENO3, GPI, HK1, PGK1, PKLR, PKM, TPI1

GO term: canonical glycolysis
The glycolytic process that begins with the conversion of glucose to glucose-6-phosphate by glucokinase activity. Glycolytic processes are the chemical reactions and pathways resulting in the breakdown of a carbohydrate into pyruvate, with the concomitant production of a small amount of ATP.
Identifier: GO:0061621
Parent terms: is a glucose catabolic process; is a glycolytic process through glucose-6-phosphate
